Transport To Golgi And Subsequent Modification R-HSA-948021
Homo sapiens, Enrichr library Reactome 2022

Set type: genes taking part in a curated pathway
Resource: https://reactome.org/download-data

Genes (164):
ACTR10 ACTR1A ANK1 ANK2 ANK3 ANKRD28 ARCN1 AREG ARF3 ARF4 ARF5 ARFGAP1 ARFGAP2 ARFGAP3 B4GALT1 B4GALT2 B4GALT3 B4GALT4 B4GALT5 B4GALT6 BET1 BET1L CAPZA1 CAPZA2 CAPZA3
CAPZB CD55 CD59 CFAP73 CHGA CHST10 CHST8 CNIH1 CNIH2 CNIH3 COG1 COG2 COG3 COG4 COG5 COG6 COG7 COG8 COL7A1 COPA COPB1 COPB2 COPE COPG1 COPG2
COPZ1 COPZ2 CSNK1D CTSC CTSZ DCTN1 DCTN2 DCTN3 DCTN4 DCTN5 DCTN6 DYNC1H1 DYNC1I1 DYNC1I2 DYNC1LI1 DYNC1LI2 DYNLL1 DYNLL2 F5 F8 FOLR2 FUCA1 FUT3 FUT8 GOLGA2
GOLGB1 GORASP1 GOSR1 GOSR2 GRIA1 INS KDELR1 KDELR2 KDELR3 LHB LMAN1 LMAN1L LMAN2 LMAN2L MAN1A1 MAN1A2 MAN1C1 MAN2A1 MAN2A2 MANEA MCFD2 MGAT4A MGAT4B MGAT4C MGAT5
MIA3 MOGAT1 MOGAT2 MOGAT3 NAPG NAPSA NSF PPP6C PPP6R1 PPP6R3 PREB PTGES2 RAB1A RAB1B SAR1B SCFD1 SEC13 SEC16A SEC16B SEC22A SEC22B SEC22C SEC23A SEC23IP SEC24A
SEC24B SEC24C SEC24D SEC31A SERPINA1 SPTA1 SPTAN1 SPTB SPTBN1 SPTBN2 SPTBN4 SPTBN5 ST3GAL4 ST6GAL1 ST8SIA2 ST8SIA3 ST8SIA6 STX17 STX5 TBC1D20 TFG TGFA TMED2 TMED3 TMED7
TMED9 TMEM115 TRAPPC1 TRAPPC10 TRAPPC2 TRAPPC2L TRAPPC3 TRAPPC4 TRAPPC5 TRAPPC6A TRAPPC6B TRAPPC9 USO1 YKT6
